Organism: Rattus norvegicus
Source: Gene Ontology annotations
Aspect: biological process
Evidence codes: IDA direct assay; IEA electronic annotation; ISO sequence orthology; ISS sequence or structural similarity

Genes annotated directly (7):
- Usf1 (upstream transcription factor 1): involved in, IEA; ISO
- Pdx1 (pancreatic and duodenal homeobox 1): involved in, IDA PMID:21108535
- Adcy8 (adenylate cyclase 8): involved in, IDA PMID:13680124; ISS; IEA; ISO
- Ager (advanced glycosylation end product-specific receptor): involved in, ISO
- Foxa2 (forkhead box A2): involved in, ISO
- Mlxipl (MLX interacting protein-like): involved in, ISO
- Usf2 (upstream transcription factor 2, c-fos interacting): involved in, ISS; ISO

GO term: glucose mediated signaling pathway
The process in which a change in the level of mono- and disaccharide glucose trigger the expression of genes controlling metabolic and developmental processes.
Identifier: GO:0010255
Synonyms: glucose mediated signalling
Parent terms: is a hexose mediated signaling; part of cellular response to glucose stimulus
